High blood pressure in mother 20110 8
Homo sapiens, Enrichr library UK Biobank GWAS v1

Set type: genes mapped to variants associated with a trait
Resource: https://www.ukbiobank.ac.uk/tag/gwas/

Genes (21):
RGL3, FGF5, KCNK3, FES, VDR, HOXC5, ZNF831, LINC02871, LSP1, NT5C2, RSPO3, NPIPB4, NPR3, INSR, APOE, FURIN, INO80D, RAD51B, GIP, RETREG3, AUTS2
